GO term: siRNA processing
Species: Arabidopsis thaliana
Database: Gene Ontology annotations
Description: A process leading to the generation of a functional small interfering RNA (siRNA). Includes the cleavage of double-stranded RNA to form small interfering RNA molecules (siRNAs) of 21-23 nucleotides. May also include amplification of the siRNA by RNA-directed RNA polymerase.
Identifier: GO:0030422
Synonyms: chromatin silencing by small RNA, production of guide RNAs; chromatin silencing by small RNA, production of siRNA; production of guide RNAs involved in chromatin silencing by small RNA; production of guide RNAs involved in RNA interference; production of siRNA involved in chromatin silencing by small RNA; production of siRNA involved in post-transcriptional gene silencing by RNA
Parent terms: is a regulatory ncRNA processing
Child terms with annotated genes: ta-siRNA processing (17); lsiRNA processing (3)
Aspect: biological process
Evidence codes: IBA biological aspect of ancestor; IDA direct assay; IMP mutant phenotype; TAS traceable author statement

Genes annotated directly (16):
- AGO4 (Argonaute family protein): acts upstream of or within, IMP PMID:28002617 | involved in, IMP PMID:16998468; IDA PMID:36746605
- AGO6 (Argonaute family protein): acts upstream of or within, IMP PMID:17332757
- AT1G56310 (Polynucleotidyl transferase, ribonuclease H-like superfamily protein): acts upstream of or within, IMP PMID:26711010
- DCL2 (dicer-like 2): involved in, IMP PMID:32376953; IBA
- DCL3 (dicer-like 3): acts upstream of or within, IMP PMID:15024409 | involved in, IBA
- KTF1 (kow domain-containing transcription factor 1): acts upstream of or within, IMP PMID:19343051
- NRPD1A (nuclear RNA polymerase D1A): acts upstream of or within, IMP PMID:15692015
- NRPD1B (nuclear RNA polymerase D1B): acts upstream of or within, IMP PMID:18287047
- NRPD2A (nuclear RNA polymerase D2A): acts upstream of or within, IMP PMID:15766525
- RDM1 (RNA-DIRECTED DNA METHYLATION 1): involved in, IMP PMID:20410883
- RDR1 (RNA-dependent RNA polymerase 1): involved in, IMP PMID:20190077; IBA
- RDR2 (RNA-dependent RNA polymerase 2): acts upstream of or within, IMP PMID:15024409 | involved in, IBA
- RDR6 (RNA-dependent RNA polymerase 6): acts upstream of or within, TAS PMID:15851028 | involved in, IMP PMID:32376953; IMP PMID:36640363; IBA
- SGS3 (XS domain-containing protein / XS zinc finger domain-containing protein-like protein): involved in, IMP PMID:36640363
- SIC (hydroxyproline-rich glycoprotein family protein): involved in, IMP PMID:23071326; IBA
- TGH (SWAP (Suppressor-of-White-APricot)/surp domain-containing protein): acts upstream of or within, IMP PMID:22802657

Genes annotated directly: involved in, IBA (10):
- AT2G19910 (RNA-dependent RNA polymerase family protein)
- AT2G19920 (RNA-dependent RNA polymerase family protein)
- AT2G19930 (RNA-dependent RNA polymerase family protein)
- AT4G20920 (double-stranded RNA-binding domain (DsRBD)-containing protein)
- DCL1 (dicer-like 1)
- DCL4 (dicer-like 4)
- HEN1 (double-stranded RNA binding protein-related / DsRBD protein-like protein)
- RTL1
- RTL2 (RNAse THREE-like protein 2)
- RTL3 (RNAse THREE-like protein 3)

Further genes annotated to more specific terms (10):
AGO7, HYL1, SE, THO1, TEX1, DRB4, DWA1, AGO1, NAC052, SDE5
